Organism: Homo sapiens
Source: TFLink, small- and large-scale evidence (part 1 of 3)

Targets (8983):
COG3, RCL1, TSC1, NRBF2, MEX3A, RPL18A, CEP170B, AASS, MTERF3, OTOP2, CRY1, ZNF830, FOXO4, RNASE8, ENC1, MOK, ZIM2, MED23, PTPA, MTX2, GPD1L, AP5Z1, PDXK, PLOD1, RSAD1,
IPO11, PTPN11, OSCAR, GON4L, MEA1, CASKIN2, DNAJC11, DCUN1D2, HMMR, MIMS1, TAPBPL, NDUFC2, AIG1, GNG4, CA5A, NAP1L4, DACT3, TSACC, GAK, RIOK1, PFKL, MTSS1, SH3BP2, BAIAP3, TMED10,
MKKS, MAGOHB, HCN3, SLC17A2, IFT54, ARGLU1, ATRIP, QKI, URB2, CDC14A, DNAAF8, INO80B, PSMD4, FBXO22, ERCC6, ICAM1, MARCHF3, DNAH7, TUBB, SAMD4B, MCRIP1, MIEF1, CSF1, CFAP126, NFKB1,
STXBP3, ZNF488, MNT, TMEM59, MTO1, TCEA2, CLCN2, RPS6, MTHFS, ASDURF, DXO, DYNLRB2, ADSS2, ACACB, MMUT, TRIM7, TRAPPC3, UTP3, ZNF280C, ATP6AP1L, SNRPD1, CARNMT1, COPS6, TSPAN17, PIK3R1,
CERS2, NSMCE1, ZNF789, ZNF274, DMTF1, CDC42EP2, TOMM20L, DIAPH3, SH2D6, DTX3L, GUSB, RPL4, TXN, DEF8, GTPBP10, RHOC, CHMP4B, RPS9, USP3, ZNF816, PGM1, ENTPD6, FBXO34, PANX1, RPL7A,
KLHL18, PHETA1, ZNF391, MLXIP, CCDC97, ARRB1, RPL18, TBCK, TPRKB, TMEM216, HLCS, PDSS2, GADD45A, ZNF212, TYW1, NDUFV3, HYCC2, COA5, BORCS7-ASMT, KLF13, GET3, YKT6, PAQR9, ADAM15, FTCDNL1,
TMEM167B, POP5, WDR82, PDIA5, WWC2, CYP39A1, TIMM17B, DTD2, VWCE, TOM1L1, FIP1L1, SIAH1, TNKS2, ANKRD16, BACE1, PPM1B, VCPKMT, BSG, DTWD2, ZNRD2, C8orf44, SNRPB2, RAB22A, ZC3HC1, PAK2,
CTNS, GRHPR, UNG, DDX50, EIF1B, CCDC14, CEBPA, TRAPPC12, NOM1, KRT15, LZTR1, CHRAC1, AOPEP, CEMP1, GGA2, SORBS1, PRKAA2, NBEAL2, UBA5, PIP4P2, TECPR2, EIF2B2, SARAF, IER3IP1, MRTFB,
TCF7L2, STXBP5, KLC4, WDR81, IFT80, PPIL3, CYP3A43, LUC7L2, PSMD9, PCNT, POLD3, EML6, ZNRF3, FDX1, PTTG1, GTPBP6, ZNF484, TRPM4, RAB6A, ENDOG, PNRC2, KIF16B, PHF13, ERCC1, LRRC9,
LRIF1, MRPS11, RBMS1, SUPT5H, AKR1A1, DOK6, APOA5, SDHAF3, WWC1, MUS81, RNF170, ZNF528, RASGRF2, RBAK-RBAKDN, NUDT16, LRCH1, SUGP1, INCA1, MRPS16, PKIG, FBXO38, ATR, NFKBID, EFHB, TOMM40,
PATJ, COX17, IFNAR1, CXCR6, WNT2B, CISD3, ZNF891, FABP5, ZNF497, POLE2, CNOT3, AAAS, KCNK12, GPN1, SLC2A14, DTNBP1, MTERF2, NIPAL3, ARV1, AAMDC, ZFP69, ARB2A, PRMT6, MTM1, RNF145,
HGS, WASF2, NDUFB1, RABL2B, CAMK2G, IKZF3, SETD4, A2M, CTNNBIP1, IARS1, ZC3HAV1L, DDB2, DCAF13, NARF, NOL12, TUT4, IRF3, MACO1, VIRMA, KCTD5, SLC25A30, RANBP6, ZNF174, RGS2, SKP2,
FAM219A, F3, ZNF296, SPIN2B, ARMC7, ZNF780A, MRPS17, SPATA13, DAB1, C2orf42, LRTOMT, DSCC1, NAP1L1, FBXO4, ETF1, CDK17, PSPH, CNOT10, PSMB3, ARRB2, USP25, NHSL1, MRPL15, FAM171A2, SH3BGRL2,
PPCDC, CHCHD3, MX2, ENKD1, DYNC1LI1, H4C1, KLHL20, SEC24A, CCNI, VPS25, ADCK1, KHDRBS3, ZSWIM8, VSIG10, ZCCHC17, CEBPB, EIF4G2, MCM2, CHERP, CPQ, TCP11L2, GEMIN8, SEPTIN2, BAHCC1, ZSWIM9,
R3HDM1, DARS1, FCGR2A, CYGB, NELFB, TKFC, ZNF318, USHBP1, PAGR1, REEP6, KCTD7, PERP, SPATA17, TRPM7, GFM1, PANK3, RNF31, MXD4, DBNL, MRI1, PPP1R12C, HDGF, ARID1A, TFAP4, HNRNPU,
PINX1, TFPI, LCOR, TRMT61A, TWF2, IFT88, ALDH2, SLC67A2, CYB561D2, BAIAP2, HECTD4, PPP4R2, FLAD1, HPD, PRR12, SNX21, FMNL3, CAPN5, PHKB, ASB8, YLPM1, MDH1B, MPRIP, MRPL43, NQO2,
EID2B, PTGR3, RTF2, EIF4H, TBC1D16, NDST1, ACY3, ZNF853, ST3GAL2, PUF60, SIGMAR1, VPS13C, SLC35F5, ERCC3, RELT, FER, HERC5, R3HCC1L, TWNK, BARHL1, DHTKD1, TENT5A, HACD2, NAA40, SEMA4G,
HSPA1B, HMGA1, H2BC21, ADGB, ZWINT, MX1, CCDC93, RWDD2A, LEMD3, ARF6, HSD17B8, NCOA1, ZNF709, BAZ2A, CHPF2, PSME3IP1, CHPF, TMUB1, PHC2, PTOV1, SRPK1, ACP6, YWHAQ, MAP3K7, PES1,
SFXN2, CCDC32, MDP1, PAF1, MLX, PAICS, NDUFA5, CNKSR3, TTYH3, SETD3, YWHAB, PRRT1B, NME3, FOLR3, PML, DEF6, PGAM5, ITGAV, CRIPT, HNRNPA2B1, ENDOV, PPP2R5B, ASB3, ZC3H7A, COTL1,
PCF11, SKP1, MVK, ARF4, EPHX1, ACBD6, ZNF749, LTAP1, RPP25L, SNX4, SRRM2, ZSWIM7, RPS15A, DNAJC5, PLXND1, TDG, FAM162A, FNBP1L, SLC25A35, FERMT3, UCP2, GNS, FSD1L, STAG1, KIFC3,
SDC4, CFAP184, PRPF31, IRF1, GPBP1, ANKRD2, CHTOP, MFN2, GTF2E2, MNAT1, SLC71A1, RWDD3, DAD1, TRMT1, NEDD9, SEC62, ERO1A, NSUN5, COG4, FEM1B, AUNIP, MRPL55, KIAA0586, WDR24, BANF1,
PIP4P1, BCL7B, ASGR2, YAP1, ADO, THAP1, YPEL2, CETN2, CSTF3, SPOPL, ARID4B, TMEM59L, ERV3-1, ZNF555, ZFP91, COA6, ARSB, SLX4IP, TAOK1, TBPL1, PRKAR1A, ZRANB3, SP2, BRPF3, POLA1,
PTMA, QTRT2, EPN1, KLF10, DPAGT1, PDIA4, MPHOSPH6, EPM2AIP1, HARS1, ZNF692, ELF3, GPATCH2L, INTS12, DNAJC14, PRORP, NFXL1, NUMB, ANAPC5, MGA, FLT3LG, ACTR1B, SRSF8, OIT3, LIMK2, HKDC1,
YY1AP1, C8orf33, ATG4B, COX7B, PACC1, GPN3, RSU1, TSSK3, STX5, HIC1, BCAS3, MAPK11, C15orf40, ZNF426, DCAF17, CAPN10, WDR70, DOCK1, ORC2, TSPAN9, POP7, RHPN1, PATZ1, COG6, SREK1IP1,
FARSA, TIMM22, FXR2, PKIB, TAF12, ABCF1, GARRE1, MLYCD, PRICKLE4, TM7SF2, H1-2, MARK4, CARD19, INTS7, NMNAT1, CES3, EHMT2, TGIF2-RAB5IF, PSMC1, ZNF133, PXDC1, CIRSR, PLCB3, RAB11FIP5, SH3D19,
ARFGAP1, PTAR1, FKBP3, TUBB2A, SHLD2, XYLT2, NETO2, ARMC2, PYY, TTC21B, LAP3, SLC6A6, FAT4, ACOT7, GTF3A, SRC, SUPT3H, ZNF480, MYO9B, PPP2R3C, HELZ2, ALG14, SEC14L5, BORCS8, TEX2,
TRPT1, TRIM69, APEX1, RANBP3, AAR2, SPSB3, VARS2, ELOVL6, EDF1, BIRC2, LPIN3, EPOP, ZNF33B, MCU, NR5A1, FBXL4, RAPGEF3, CCT7, ZNF382, TNPO1, SLBP, TNFRSF19, LMBRD2, ZNF416, TAP2,
C4orf46, GPT, KHDRBS1, PTDSS2, IPMK, SETDB1, ALKBH3, POLR2I, HIVEP1, VPS13B, GIT1, ARHGEF28, PTGES2, FBXO30, HOOK3, ZNF501, TCF3, TBX3, ABLIM2, TMEM248, NECAP2, SAR1A, ACO1, SRSF9, WDR55,
PAQR3, VRK2, CARD10, ACOX3, ADORA2A, TRIM4, INPP5F, TESC, ZNF592, C8G, SEZ6L2, FEM1C, FOXH1, ADGRG6, ADCK5, PCLAF, DNAJB11, CNOT9, COMTD1, PNRC1, VPS35L, UBE3B, AGBL5, MED24, SNX10,
RECQL5, ZMAT2, PIK3CA, GFOD2, TMF1, MLLT6, TMEM165, KBTBD2, UEVLD, CHMP4C, ANKRD37, RCC2, ECHDC2, RPL37, SLC35F6, VPS45, TOR1B, EIF3E, USP21, NUP98, IQCE, TNKS, CCNL2, PREPL, CHTF8,
DEPDC7, C2orf15, ZFY, ST3GAL6, RCBTB1, CCNK, THOC7, TARS1, NAGA, HSF2BP, SRXN1, SMAD2, XPOT, ARPC4, RPL26L1, RPL13, IL17RB, WDR3, UBTD2, SLC39A7, NHP2, MCM3AP, SNX22, SPICE1, PSMA7,
ATP6V0E1, ANKRD46, ZNF570, DYNLRB1, PNPLA8, QSER1, FOXO3, COX20, ACBD7, IGFBP1, ARMCX5, RPS28, WDR90, TMEM33, NHLRC1, KIF22, PLPP3, NDRG3, CRTC1, KMT2A, ZMYND12, RBMX, SZT2, SMG6, SERINC3,
CFAP299, BRIP1, DYNC2LI1, UMAD1, MRPS14, NDUFAF5, ZNF606, RAB2A, CCDC59, CCDC71, FTO, RER1, FAM241A, STYX, AIRIM, BTBD10, DENR, MACROH2A2, SMAP2, RHOA, PSMF1, KIF26A, FGGY, FBXO31, MRPL52,
CCDC148, CPSF6, CNBP, ZNF12, SLC44A2, HECTD1, MTA1, MT2A, CAPS, ABRAXAS2, SAT1, NCOA5, NACC2, TTF2, ZNF805, HNRNPH1, ARL5B, ACOT6, SEPSECS, ACTN3, FIGN, MFN1, RPS27L, SF3B1, VPS36,
DPP3, HEXD, TTC39B, PPP3CA, TMED9, ATP1B3, TASP1, ZNF572, ANXA2, DMAC2L, FANCL, CFD, BTRC, H2AC6, DDX19B, MDC1, COX14, STT3A, ZNF598, TRIP13, MICB, MAPK13, MAZ, FAM47E, MET,
PRPF38B, UGP2, SLC38A2, PPM1K, NDUFAF6, MARCKS, MTTP, DYNC1H1, RRP7A, STRADA, SARDH, SUGT1, CATSPERG, DET1, RPL38, MSX1, HAGH, SERBP1, MAMDC4, BLOC1S6, NSUN6, KLHDC10, INTS10, CHMP2B, FSAF1,
RRAGA, PRIM1, CRAT, IFI27L1, KCTD13, RPS27, LRMDA, MTOR, BOLA3, ZNF550, ZMYM2, PARD6A, ELAC1, VDAC3, JMJD4, RAB7A, SURF2, MYC, ENTREP3, PMAIP1, RNF213, OXNAD1, MRPL40, CEBPD, SLC7A6,
VMO1, FBXL20, PPP6C, PHF23, PLGRKT, WDR19, ATF7-NPFF, TAF5, RUSC1, ATP5F1D, ZNF687, SYNE4, TRABD2B, SLC2A13, INTS13, ZFAND4, BBS10, MTPN, SLC22A31, DNAL1, SPRY2, UBE2R2, DHX30, SGPL1, SPESP1,
MOSPD1, AHCTF1, C16orf46, RAB24, RPL41, HDGFL2, DZANK1, TNNI2, CRLS1, BRD7, RWDD1, TRAPPC1, GPR158, ZNF786, SLC22A5, HAUS5, ZNF526, LIMS1, DNPH1, PDIK1L, ELP5, EXO5, PPP1R3D, NRL, CILK1,
ALG8, MRPL45, SUB1, MTMR9, NFYB, DUSP3, SNX5, PALM2AKAP2, FAM3C, RGS14, TF, CIPC, MED15, NCEH1, CHCHD5, SLC13A5, FRS3, YARS2, PDXDC1, ABL2, ZNF189, ASB1, KCNH7, PTPN3, KLHL17,
EIF3G, RBM12, WDR13, ROBO1, PDSS1, AFF1, ARAP1, SVOP, CAPZB, TMEM138, TMED5, GNB1, ERLIN1, FCHSD2, ZBTB10, RNF43, CEP89, FEN1, DHCR24, EEF1E1, CHAT, TIMM17A, UBE2D4, RIOK2, ZNF668,
HSDL1, EIF2B5, TIPE1, FCHO2, PPIG, ABLIM3, PANK1, SERP1, CDIN1, WDR43, DNAJB13, ZNF768, HOXD1, EFNB2, PEG3, ECD, ING4, KLHL27, METTL21A, DNAJB14, TIMCC, SHMT2, SRPRA, ZNF19, CDH2,
LYAR, CDC25A, MICOS10, NUP42, GNAI3, CHMP4A, C4BPB, STX8, FAM169A, RARS1, GOPC, RPL8, BCR, PTK7, IBTK, CGRRF1, PRDM4, RBM18, MORC3, CDHR2, STIL, TSG101, RAB40C, SDK1, PCBP2,
ZCRB1, PGAP4, PITPNM1, LEMD1, DNMT3A, NT5C2, TBC1D8, FAM217B, EXOSC3, SLC4A1AP, PARG, TMEM135, TRMT5, INPP5B, FAM222A, HNF4A, SRR, SLC38A3, THEM6, NRBP1, SLC2A1, UQCRC1, RPL9, GMPPA, DGCR6L,
PGS1, TRMO, TYW5, FRK, CISD2, BYSL, ZNF674, MTCH1, DROSHA, TMEM232, GNA11, C12orf76, LAS1L, SSBP4, CAMKMT, SNAPC3, POLRMT, MTNAP1, CRAMP1, PHF6, RHBDD3, CRIPAK, GRN, CCNH, TLCD4,
RPL36, FIGNL1, ANKRD1, NUP37, NAA15, TMEM150A, ATP5MC2, PHF20L1, EIF2AK1, AAMP, TCOF1, TRIM14, COMMD8, XBP1, TRAF7, RUSC2, POLQ, KANK1, TRIM66, CHAMP1, FHIP1B, TRIM33, TRMT10C, FKBP4, VWC2L,
RANBP10, ZNF628, UBE2L6, PRDM10, STT3B, PRKD2, TSLIG3A, GGA1, NCBP2AS2, TATDN3, GCNT2, MAX, SPCS1, SNRPC, GTF2H2C, ING5, ADAP2, GOLGA1, GRM1, TAF1C, TENT4A, ATG14, SFXN5, KATNB1, C1orf232,
RAB4A, GSTCD, HIPK2, EIF4A1, INTS1, NUP133, CHGA, PLOD2, TXNDC11, MRS2, FBF1, ETFDH, CDKN2B, NGLY1, ELL3, SOCS3, RAB13, TTC23L, SMIM20, SREBF1, OVCA2, SMC1A, WAC, ISL2, IL1R1,
MGST1, ARMH1, RPP14, NSD3, ZNF491, NAT10, EIF1, SDR39U1, ARL2, DPH2, ALDOA, PPAT, ZSCAN29, DST, EXOC2, KIAA1549, NUPR1, RRM2B, RPL26, BTBD1, CARF, CD2AP, PFKM, UQCR11, RAB3A,
RPS25, FAHD2A, LRSAM1, UBAP1, SLC10A3, FHOD1, NEMP2, RNF121, NRTN, UBE2V1, SLC30A5, SLC10A7, SOAT1, EMC1, ALAD, BBLN, CHP1, RMI2, GATB, CNTD1, EEFSEC, RFPL2, ASL, SUMF1, ZNF267,
RPS19, ARL6IP5, AP4M1, KDM5A, INAFM1, GOT1, METTL25, SLC24A1, RNF207, HAVCR2, POR, TM2D2, UBE2F, CCDC77, HPS5, CCDC159, SKIL, CDS2, ACYP2, RPL29, CYB561A3, RAB32, RASA2, E4F1, DDX42,
MBLAC2, DIO1, ASPM, CCDC150, UBA6, TBC1D31, PREP, MRPS35, EIF3H, MAP3K11, FMC1, MCM10, UAP1, SND1, RCOR1, RMND5A, WDR37, TMEM11, ENPP3, SCAPER, EEF1AKMT3, BCAR3, RPN1, CD8A, GTF2IRD1,
PIK3IP1, PCNX1, ARF1, RANBP2, ERI1, STAR, SPNS1, NDUFAF7, XPO5, BRD3OS, ATP2B1, AGPS, SAR1B, GLB1, DBF4B, SETD6, LAMTOR3, PCMTD2, RPL11, FRA10AC1, NDUFA11, B4GALT2, FGFR1, CLCN5, PJA2,
DYNLT4, POLR2F, FHIP2A, ZFP37, SLK, CCND1, LMAN2L, SRCIN1, PEMT, TJP3, RCE1, NCOA7, QDPR, ARSA, NAGK, WDR31, PCBD2, TOP3B, PARP2, IRAK4, JAK2, RTKN2, FEM1A, ASB13, ERMARD,
STEAP2, FAF1, PDF, LRP5L, AHSA1, KTI12, RUNDC3A, OTUD1, NUSAP1, EBNA1BP2, PPIL2, SURF4, ZNF708, DENND6B, NIBAN2, CS, CHMP5, SEC13, NSG2, TREX1, MCM8, CFAP298, TBCC, SSH2, FPGT,
CDC50A, SNRNP200, GPR3, AKAP1, CCDC6, TRIM35, NGDN, ZFAND2A, PLEKHM3, SKIC2, ZNF483, CFAP96, ZBTB1, TLE6, UCKL1, TMEM167A, QPCTL, CENPS-CORT, OGFOD1, NUCB1, SLC35D1, SMC6, WDR75, EIF4A2, RRAGC,
PRRT1, OGFR, THUMPD1, DNA2, POU2F1, WBP4, KDF1, GMPPB, USP22, LSM5, SLC25A36, RNF227, RBM33, MIX23, KARS1, AP1G2, C6orf52, LRRC49, ZNF165, CYP2R1, SRRM3, FAM220A, RPP30, MAN1A1, CPNE2,
ZNF605, MDN1, DCP2, ARL3, DNAJA3, ZBTB35, PABPC4, DNM1L, AMN, ZNF207, LONP1, TUBGCP3, RGS9BP, CTC1, RBM28, HIBADH, ARL1, MCM3, ABCG5, ZNF143, IL4I1, ELF1, ERI2, MKLN1, SCNM1,
FAM43A, CSE1L, CENPE, PELP1, DCPH1, IVNS1ABP, CEP162, SHCBP1, TTC33, ITGAE, CYREN, PIM2, THAP8, PRLHR, CLK2, PIERCE1, GPHRB, UGT2B4, CEP85, SDHAF2, CYB5R1, LRP1, DHX38, SGSM2, SIRAL1,
HEBP2, TINCR, DSG2, ZNF460, TRIO, PFN1, TEF, CYP20A1, APC2, HCST, TAF1D, POLR2M, CFAP210, SNX30, ZNF700, ZBTB7A, PCNX4, CREB3L4, LDLRAD1, BLOC1S3, MANF, FNIP1, MTF1, CDC6, FTH1,
SPTAN1, LURAP1L, ANKRD24, TMEM164, DLX6, MRPL20, NFKBIE, SNX8, GOLGB1, WFDC3, ZNF865, METTL3, B3GAT3, ATP5ME, SMURF1, RBIS, FSIP1, MERTK, RABL6, TMCO6, SLC35A5, ASXL2, RBFOX2, GALNT2, CDK6,
AMBRA1, MAPK6, SCYL2, FBN3, TLN2, TSLIG3B, DNAJC17, CNPY2, TXNDC12, DOCK6, NOB1, CCT8, LETM1, RNF151, USP9X, ORC1, RTCA, KCTD15, DDX52, CYB5D2, RAD52, SMARCE1, USP34, ZNF253, NCAPG2,
DYRK1A, TMX4, LTA4H, R3HDM4, FMNL2, NLK, NR6A1, ANKRD54, SH3GLB1, EMC6, RALY, EMX1, EZH1, MRGBP, TMEM253, HNF4G, DHX57, AKAP9, HLA-C, GHDC, PRKCE, VCF1, HAX1, IFT56, FAM168B,
FKBP2, BUB3, VAPA, MRPS25, FAM216A, SNTB2, DNAJC30, ZNF527, CADPS2, KIF18B, STIP1, ACTN1, METTL2A, THOC6, ANXA5, CBFB, BABAM1, TOMM6, TRMU, ZNHIT6, GLRX, TIGD5, NUP153, WDHD1, MED21,
MRTFA, IRS1, CHAC2, RPL39, CTPS2, TAF13, PCNP, SLC26A1, SUMO2, MCM9, FBL, CDC42SE1, ZNF142, DHX16, KIAA1191, DTL, AHCYL1, MAP3K8, UNC50, H2AJ, SUPV3L1, MBD3, FAM177A1, EIF2AK2, DDIAS,
NBAS, COPS5, ZG16B, TXNL4A, COX8A, SIK2, ZNF791, PXMP2, FIS1, MRPL11, RPE, GMPR2, TTLL12, MRPL22, ALB, MAPKAPK5, CSNK1A1, KIF27, DYNLT2B, KBTBD7, POLR2D, ZNF30, NPC1L1, SS18, ATP1A1,
FASTKD1, SEPTIN11, RPS21, YJU2, ATOSB, DHDDS, NPHP1, EMC9, CRKL, NADK2, SEC61A1, LAMTOR5, MMP11, THUMPD3, ZNF439, DNAJC12, FAM151B, COL4A6, MYO1B, LAMB1, FAM81A, USP24, SIRT2, IRAK2, NECTIN1,
ZNF441, CMTR1, CCDC25, EXOC3L4, USE1, TCTN1, GBA1, ATP23, RBM14, CTNND1, ACAD9, CUEDC1, NUDT7, IPO7, THPO, DDI2, NMB, CDC16, IPO5, SWI5, SDE2, EIF3I, MAT2A, RORB, PRKCSH,
TTC13, EFHC1, ARHGAP26, ATXN1, ENTPD7, DSTN, SSC4D, PKP2, SPRYD4, ANP32B, SPON2, C1orf53, NT5C3A, DAAM1, RPAP1, DEMA1, CREB3, CCNG1, POLN, UBE3A, TMEM182, XRN2, RYK, RAB17, PLK1,
TGFBRAP1, TXNRD2, ACIN1, GIN1, LSM11, GSTM4, GGCT, MAN2C1, SMCO4, FOXP1, ZNF581, TLCD3A, AMPD2, CHRD, ATP5MC1, ZNF860, CIB2, NCKAP5L, DHX29, RNF215, CLEC16A, KIF1B, SEC63, INO80D, PDZD8,
TTC9C, CCDC68, SLC20A1, TNNC2, SCAMP5, SUSD1, COQ5, ARL6, SHROOM1, RDH11, KDM2A, CEP131, SLC38A7, ABCC12, SLC9D1, ZSWIM3, TGDS, R3HDM2, SUOX, RETREG2, TGFBI, SNAPC5, MRPL12, IBA57, AK1,
KIZ, PSMA6, GOLT1B, POLE, PHLDA2, DHFR, ZBTB37, MAFA, NOP56, NPC1, ARF3, DPM1, ZNF556, RRP8, GUF1, GSTM3, LRP10, MARCHF8, SP4, SPOUT1, SYN3, PCSK4, MTHFD2, MICALL2, LATS2,
UTP4, TEP1, INO80C, CDK11A, CMC1, ZHX3, ERC1, PIF1, TRIM47, TMEM53, IDH2, ZNF2, ING2, RPS18, KMT5C, FBXL15, PXK, CHSY1, POMK, MUL1, AGT, AFTPH, ECE2, UBXN4, QTRT1,
DNAJC21, CLBA1, SIRT1, MAML1, MIPOL1, PSMC5, EPOR, PPP3CB, DTWD1, ARHGAP42, SKIC3, ID1, HSPD1, USP31, SNAPC4, WDR36, CCDC106, RESF1, CBR1, EPB41L2, LUC7L, PBRM1, CARHSP1, EEF1AKMT4-ECE2, SLC26A11,
BCL2L12, ZNF100, BBS4, MOSMO, RB1CC1, BTF3L4, RNASE4, HIF1AN, PRKCI, SRFBP1, MPV17, ESCO2, ZNF551, EMSY, ZGRF1, CCDC18, MAPKAP1, FCGRT, CSTF2, LIN28A, TULP2, RSPH3, BIVM-ERCC5, ERCC5, FTL,
MRPS23, MARK2, NSFL1C, NEK4, PELO, RGS9, SLC39A13, PPIL1, RAB3IP, ETV4, RSL1D1, ZNHIT1, BABAM2, C19orf12, ZNF511-PRAP1, SNRNP27, PACSIN2, MIB2, ABI1, CEP63, EYA3, NIPBL, LACTB2, TIGD2, TERF1,
RBM8A, ZDHHC5, CXXC5, MT1F, CDK5RAP3, RPL21, BUB1B, SDHAF4, ETV5, CFAP251, PGP, MAPRE2, TBC1D2B, HCFC1, TBX10, SLC25A17, COX15, CCN2, PRPF4, NUP54, L3MBTL1, MRPL38, XRCC2, ZNF184, ACTG1,
METTL18, TMEM102, NCBP2, TSNAX-DISC1, PNPT1, ZBTB43, SPG11, PRRC2C, RPL37A, NCOA2, ZFYVE28, SLC50A1, DNASE2, PROC, FBXL17, THBS1, CRYZL1, TBCB, DIPK1A, UBE2B, ARL14EP, SLC35B3, TRAPPC4, CABIN1, APOE,
SLC27A2, ZNF425, PCID2, BAG6, MAPKBP1, WDR93, ISCA1, ATG7, PGBD1, NLRP14, PDE4C, OIP5, DLG5, ACVR2A, ABHD15, HAAO, ZNF431, CCNB1, LTB4R2, VEZF1, ADISSP, DCAF1, HERC1, TAS2R14, PUS7L,
CNGA1, TSPAN14, ZNF549, ATP13A2, BRCA2, TUBGCP6, CENPB, VAMP8, GALE, WDR89, GTPBP4, RNF5, RAB1B, PWWP3A, ARHGAP19, CETN3, DCAF4, KPTN, MDK, TMCC1, SNX9, ZNF519, IFRD1, BTBD16, C19orf44,
BBIP1, MARS1, ZNF487, NBL1, NOCT, TSC22D2, SLC35E1, RWDD4, AFG2A, ORC4, TSKU, HAUS4, NSA2, UBE2D1, DLG2, SIRT3, PIAS3, MBTD1, SLCO4A1, POLDIP3, KIF2A, BICD1, ERVK3-1, ZNF571, SNORC,
NAT9, ZNF512, GLA, CEP295, METTL2B, RNF25, WDR62, SGF29, OSMR, ZNF567, MGAT5B, IRAK1BP1, MTFP1, ZNF335, HEXIM2, USP14, MYB, MESD, MVB12B, TMX1, SCYL3, NDUFA7, TMC8, ATP6V0A1, TBL1X,
SLX4, TMEM260, ATG101, TSTD2, ENY2, AHRR, EFNB1, NOLC1, TMEM120B, ERGIC2, DHRS2, KCTD20, MNX1, FAAP24, TMEM223, DHCR7, GHITM, NT5C, ANKHD1-EIF4EBP3, CDIP1, PKM, POLR2H, GNL3, DUSP1, CTDNEP1,
EXOC6B, MARVELD2, NUDT9, POLG, ZNF703, SDHAF1, HGH1, EFCAB7, ANAPC10, MAPK9, CDADC1, CNOT2, PPP1CC, OSGIN1, IRF9, ERBB3, POLH, SFSWAP, STUB1, TRAPPC6A, FAM193A, ALDH1B1, DYRK3, TPRG1L, SLC25A38,
GDAP2, HOMER3, MEMO1, GHSR, GTF2A1, TXNDC9, MAT1A, ZAR1L, CBX5, CNPPD1, PIP5K1B, UBALD2, ZNF71, NUDT8, ZNF620, FAM8A1, ACOT8, MKRN2, CMTM8, EPB41L5, TUFM, HADHB, NR2F1, SLC38A6, PIGV,
NAA38, S100P, RNF26, CDK12, RRP1B, TACC3, ZMIZ1, PLPP5, BAG1, NISCH, DDIT3, SRCAP, PISD, CDKN1A, ITPR2, TMEM101, CDR2L, SMDT1, COBLL1, CORO7, UTP25, YTHDC2, BPTF, PHF10, SH2D5,
MAP3K12, ZNF808, CD164, MAP2K7, KNTC1, MCRS1, IQGAP2, PRPSAP1, ZBED8L, CCDC102B, FRG1, RSL24D1, CLASP1, CPSF1, LPCAT3, YAE1, TRIM39, MBTPS2, HSD17B14, IP6K1, LYPLA1, DCBLD1, FST, NFATC3, VPS26B,
CDC45, LMNTD2, PIGL, SLC33A1, SMIM1, TOMM5, RHBG, LRRC47, PSMB1, ELP3, ADRA1D, LRBA, CCDC85C, RAP2A, CARM1, MATN3, BRAP, ZDHHC16, ADAM10, FUCA1, HSF4, LIN37, MPLKIP, ANKRA2, CENPQ,
GFPT1, JAK1, SLC35H1, ZBTB14, RND1, LONP2, ALG11, NUDCD2, CTCF, ZNF195, SMIM15, TOR1A, RNH1, ATF7IP2, ASPH, INPP4A, ABCA7, LCLAT1, SEPTIN10, TMEM120A, MYBBP1A, QRICH1, ARMH4, LRRC59, HCCS,
NEFH, BMS1, IFT70B, ZNF485, TMEM209, ZSWIM4, NUDC, ZBTB9, ODAD4, SMIM13, RPL13A, ATXN7L1, COQ7, KMT2E, PARP16, TP53RK, RALGAPB, NFKBIB, RIGI, DR1, HEATR6, SPPL2A, CPSF7, RPLP0, PREB,
TVP23B, BRD10, C5orf24, PPM1N, CWC27, SEZ6, FKTN, TENT4B, DHX33, VIPAS39, VPS52, SPTBN4, PROZ, ZNF772, ABHD13, GATA1, VAMP4, CIAO2A, EXTL2, ICE1, SAMM50, NFKBIA, GPR35, FAM222B, KCNE2,
GTPBP2, MIS18BP1, PLEKHG2, PIK3C2B, SERPIND1, C2CD3, KIF4A, RNF115, TIMM10, PHIP, CHST7, IRGQ, HLF, ARPC5, DHX9, NUP43, MPST, C4orf33, KANSL2, ECH1, FAM161A, IL10RB, CCDC88B, URB1, ZFYVE9,
KCTD19, F5, MPV17L2, ALDH18A1, ICE2, PITHD1, FARSB, ZNF263, SYNJ1, DUSP11, RMND5B, SIPA1L1, EML4, ZNF34, PM20D2, OSCP1, SLC16A3, B4GALT4, ZSCAN5A, NUDT13, PAPSS1, CTR9, LRRC45, VWA1, EDC3,
AGFG1, CDKL4, E2F4, ZNF696, LRATD2, RAB23, RPF1, MRPL10, ADAT1, IL4R, NDUFS1, FBXL5, GPR108, BRD8, NT5DC1, ZNF384, ZSCAN21, MAP3K14, ATG2A, AURKB, KDM4B, LRRC8E, CITED2, NIT2, MAPK8IP1,
TNRC6A, GAA, MRPL30, CHST12, MAP2K4, MORN1, TAF11, ZNF724, CEP128, MALSU1, ATAD5, CAB39L, KPNB1, PBK, SACK1D, ACTR3, CLIP2, ZNF682, PALB2, TMEM186, GSS, NDUFA6, NUBP1, NUF2, E2F3,
RBM27, ZNF254, SEC22A, PGK1, BLTP1, ZNF25, PYCR3, MICAL3, SCARA3, TMT1B, SLC39A6, ARHGDIA, SNRNP48, OMA1, AGMAT, RHOQ, STK16, PLA2G15, RNF130, DRAM1, NGEF, UGDH, MAP3K3, HSP90B1, TMEM222,
ALG5, DRG1, YIPF4, KRABD5, KPNA2, ZFAT, HEATR5A, CCDC87, ARMC6, THUMPD2, ATP5F1E, NVL, CDC73, RANGRF, DPH1, ABHD5, RPL35, GSTZ1, DDX21, ZNF75D, CLK1, PPP6R3, NEK9, TARDBP, SERPINI1,
NPAS2, EIF5A, ACACA, OGT, VSTM2L, AGK, COMMD9, PCGF2, ZNF329, KLRG1, ACP2, C11orf71, ADAT3, ZNF432, FAT1, RHOT2, FILIP1L, EPHX2, EME2, RPL23, IL1RAP, BANP, ACADM, ATAD3A, NCDN,
NUDT18, MEGF8, SLC25A46, PTPDC1, GGA3, SPG7, ZBED5, C16orf86, CDK9, CCNE1, TUBG1, S100PBP, MFSD11, CLOCK, CFDP1, CDIPT, RNF7, GNMT, FYTTD1, MAB21L3, SIVA1, CDS1, AHR, TJP2, ACTR8,
POLR1G, TAX1BP1, CLN8, ACTR6, SLC25A29, BRAT1, GPR137C, POP4, ACSS2, RC3H1, LGR5, RIN1, KPNA5, SFPQ, HJV, TMEM68, HINT2, ANO8, ANKRD13C, CDC42EP1, LENG1, DESI1, ASH1L, FAM76B, SURF1,
TELO2, YEATS4, LCK, PAAT, USP16, SPTBN1, UBAP2, IL1RN, CTNNB1, MRPS15, NCK1, E2F1, HEBP1, FBXW11, LARP7, ZNF79, SPECC1L, ARHGEF12, NR2C2, BHLHE40, RNFT2, AAGAB, CENPK, PRCP, XPO1,
DNAAF1, ZNF579, TRIM11, EIF3B, TMTC2, ALDH16A1, SCAF8, PASK, ACSM5, NLE1, FAM3A, SLU7, ABTB2, ANAPC2, PYGL, DYNLL2, NSMCE2, CYP2E1, BIRC6, SNX6, ATP11A, IARS2, C18orf54, ACSF3, EDC4,
AIFM2, PFDN6, POMT1, CHST15, BARD1, IKZF2, LSM14A, RAB4B, ZNF689, TSSK6, CHTF18, TOP2B, DCLRE1C, PEX26, ISCA2, IL17RE, YIPF5, TERF2, ZNF596, CD2BP2, FKBP14, PGBD2, AKAP17A, ZNF827, DDX3X,
DDX6, ART5, NECAP1, FKBPL, RALBP1, SESN2, CRB2, TTC38, CACNG2, PRCC, TANGO6, ATMIN, HMG20A, DPP8, GPAT4, NRM, ENSA, ERGIC3, ETS2, PFN4, MCPH1, ATXN7L3B, SPTSSA, ZC3H12A, SMO,
FLII, GPATCH2, HNRNPH3, MGAT4B, GSE1, TMEM198, C2orf72, B3GALT6, ARPC4-TTLL3, RNF187, RPS20, ZNF48, CFAP53, CALCOCO2, TLR3, IL17D, SACK1H, TMEM147, DIP2C-AS1, KIF3C, METAP1, CX3CL1, SMARCAL1, UCK1, SEC16A,
STARD10, FANCI, FAM111B, GPR21, MOGAT1, MAPK1, POLR3A, HSD17B10, NCBP1, DNAJB1, RPRD1B, ZBTB2, OPLAH, PMS1, GLCE, TMEM201, ASAH1, USH1G, SLC30A6, PRKAA1, ELMO2, UBP1, PNPLA7, TRPC4AP, TPGS1,
HSDL2, DBI, UBA52, H2AC7, ARIH1, ATIC, ST7L, ATG10, MGST2, SNRPD3, NTRK1, RNF166, FYRD1, PLEKHA8, MED19, ZNF706, ITGA6, GPATCH4, FBH1, DIDO1, TFB2M, GTF3C1, HIF1A, PCDH9, PROCR,
POFUT1, MYL6, CIC, B3GALNT2, ZFYVE1, CAPNS1, PRUNE1, MITF, DAG1, TTLL11, SLC25A12, FOSL2, LGMN, PHYHIPL, CLGN, RFLNA, ZNF217, VANGL1, GATAD2A, HIGD2B, PPP2R1A, BROX, CRIP1, TAF9, KDM2B,
BCAP31, REEP3, TAB1, ZNF319, FGFR1OP2, ZGPAT, LCN12, SAP30, EFCAB14, TMEM79, EPB41L4A, ZNF10, NCBP3, SLC17A9, CMTM4, CBLN3, TTLL6, PDE6D, HAUS8, INTS2, ARL5A, GALNT4, G2E3, ERAL1, RPS23,
ADGRG3, HEG1, ZNF101, XPA, ATG9A, ELOVL2, MTHFSD, SNTG1, RBM34, GINM1, COPRS, PLAA, STK17A, APOLD1, REX1BD, MARK3, POGZ, BNIP3L, ZNF513, MRRF, PRADC1, CRIM1, MAD2L1, HIKESHI, GALT,
TGIF1, HIPK1, DDX10, ZNF563, SF1, MFAP3, POLR2A, PNMA1, FBXW8, HSPA5, CNOT6, COQ9, CLNS1A, CNTRL, ESRP2, RNASEH2A, UFM1, ANGPTL4, TUBA1B, TBC1D14, SOX9, FBXO48, BRF2, SMYD2, CDKN1B,
DNAJC28, CAPG, L3HYPDH, PDLIM7, SUPT6H, G3BP1, RPS6KA5, GDF5, IFFO2, ITM2B, SLC12A6, MAGEF1, SETD5, CD274, LRRC37A3, CASP2, UNC13A, POLR2L, DCTN5, ADRA1A, G6PC1, ZSCAN20, UBE3D, RADIL, TPST1,
REV3L, GAS2L1, TMEM181, LRRC8D, CBFA2T2, IL5RA, CEP250, LARP4, SPAST, FLYWCH2, ZNF292, PARP14, LPAR6, ZNF148, RPS6KC1, PIDD1, MOGS, SOAT2, UBXN2B, ZNF417, CDK7, CTDSP1, ZNF234, SCAMP3, ZZEF1,
ARL4D, EEF1G, MMS22L, TTC7A, ZCCHC9, SOX12, GORAB, TFEB, PIEZO2, DNAAF3, KCNG3, DNAJC13, RFX4, FOXRED2, C17orf75, CADM1, CNN3, SLC15A4, ZNF850, NXF1, PSMD10, RABL3, PHAX, ZCCHC24, AKAP3,
RHOB, STRIP2, FOXJ2, PPP3CC, GAPDH, INTS5, WDR7, SMARCD2, FITM2, HNRNPAB, ZCCHC7, USP12, FAM13A, FAM76A, ZNF784, ZNF514, SLC7A11, SYNGAP1, MPHOSPH9, TIPRL, TOMM70, CNTROB, KMT5A, MIGA2, FOXJ3,
ZNF837, ACAT1, RPS26, TWSG1, STIM2, PRKACA, MTIF3, C1orf56, TMEM82, BAP1, RPL7L1, CBX2, LIX1L, GSPT1, GK5, MEF2D, TSLIG3C, CDC27, CEP290, PUM1, GCHFR, CUTC, POLDIP2, VRK3, SMG5,
LSM4, SECISBP2, CCNB1IP1, CROT, GPATCH3, APBA3, UQCRH, NMRAL1, POLE4, MND1, WAS, ZMAT5, TXNDC5, NPIPB2, YIPF2, FAM234A, TMEM129, ZNF780B, GRK4, ADIRF, PIWIL4, ACBD5, SUMO1, PTPN1, AKAP11,
MEIS1, ZFAND5, TBK1, PSMB5, SPATA20, C19orf53, KIF11, HELZ, NUCB2, PRKRIP1, SMTN, CFAP99, BCKDK, STK38, TMEM107, HDHD2, GTF2A2, TMEM63A, FKBP7, APLF, PRELID1, CXCL12, XYLB, ACER2, GNPTG,
RIOX1, CSNK1D, ZNF3, PARN, CHRNA4, LIMK1, PSMA3, B9D1, IFT70A, PRDX2, MRPL4, XRCC3, ZNHIT3, CCDC191, TMEM184C, ZNF106, TIGD3, AURKAIP1, PMEL, SDF2, ZNF324, GPRC5B, SF3A1, RPS24, ATP6V0C,
DDX59, LRRC8B, CPT1A, A1CF, IER5, KIAA1958, PIGW, IKZF5, ZNF652, TAF3, SREBF2, KYAT3, CSTF2T, GCKR, TM9SF4, PANO1, GRHL1, RHOT1, KDM8, GCSH, PTRH2, C1GALT1C1L, RABIF, VNN3P, MGAT5,
JMJD6, KAZALD1, ZNF227, MBOAT7, KNL1, UTP11, TIMM13, ZBTB34, JAGN1, DCDC2, SHOC2, HCN2, RO60, TNFRSF10A, AP1M1, ZNF222, VTA1, NRXN1, STKLD1, SLC30A7, MLLT10, CDKAL1, NFIA, SLC29A3, SCRN2

Transcription factor: HBP1 (HMG-box transcription factor 1)
